FOXM1 (forkhead box M1) (part 4 of 6)
Homo sapiens, GTRD 20.06

Method: at least one ChIP-seq meta-cluster of the factor in the promoter, -1000 to +100 bp from the transcription start site

Bound genes, continued:
SRP54 LOC124907725 WDR43 CDC123 ENSG00000282527 AC133065.1 SYNGR2 SCML2 PPP3CB-AS1 SLFN11 SRRD RC3H2 RAB36 ENSG00000251301 PFKFB2 ZKSCAN2 AFMID MRFAP1L1 TXNDC15 ENSG00000250727 MIR6737 AC005304.1 ENSG00000224157 FAM21EP CIART
ENSG00000229097 ENSG00000227790 DAP SLC4A11 ZBTB18 LOC93463 AC011990.1 NTF3 SMCR8 ENSG00000240790 CIB1 AC023310.4 ENSG00000120709 LACTB HNRNPLL AL136982.7 GDA CCDC136 CDKN2B LPGAT1-AS1 ENSG00000248993 ENSG00000232848 MIR548AX MYO19 RMP24P1
ENSG00000273066 AL359710.1 ENSG00000237092 STXBP6 UPF1 DIO2 CHCHD4 DEF6 HIPK1 SYCP2 LOC105379327 KCNK2 P2RY10 TARS1 CRIPT CAMSAP1 FABP5P3 LINC02389 LRRC52-AS1 AL157392.3 SYT7 CYB561A3 ENSG00000227008 MIR4757 SLC35F3
LOC105371734 AP002433.1 INAFM1 ENSG00000223745 KTN1 AC079248.1 SNRPF-DT ENSG00000261611 GATM TRAV30 TEX22 ZNF573 ENSG00000260420 H3P1 ACADS SPMIP10 ADGRB3 ENSG00000270842 ACOX2 ABHD18 AC096631.1 ABCC10 EIF4ENIF1 GALNT18 UCHL1-DT
AVPR2 ANXA11 LOC124900406 AL513412.1 ARRDC3-AS1 JDP2 LINC02482 QNG1 SNORD114-26 DUSP9 APOOL CCS AC009831.1 ZNF70 ENSG00000272967 RNU5E-6P PPFIA3 NAA16 ENSG00000250938 RFPL3S ENSG00000254732 ESRRA TMEM132A ENSG00000225422 MED11
PAG1 ENSG00000257135 FBXO28 NAP1L4 TCEA1 DNLZ PCDHB9 CES3 WDR35-DT RPL5P7 PCDH1 ENSG00000257808 LY6E SEZ6 LOC124903956 BRMS1 CRNKL1 KBTBD3 AL137060.3 ZBTB39 DYNC1H1 TSPYL1 INGX SLEAR MTFR2
ENSG00000204429 HNRNPK MIRLET7A2 ZDHHC13 EPM2A ENSG00000250061 GLRX2 CHPF YPEL3-DT LYSMD1 SEC22B PRR13 FERMT2 RAB5IF MAFG RECQL5 LINC02613 AP001970.1 SERINC5 TRIM27 PIGBOS1 CCL3L3 GNL2 SLX4 ENSG00000259784
LINC02620 PPP2R3B TMEM14B-DT BRD8 STARD5 PLS3 TANC1 GLI3 ZNF180 EIF1B TPP2 FAF2 AC016876.3 BCR ANO3 EIF3F ENSG00000216331 CMPK1P2 P2RX4 PSMB8-AS1 LINC02609 ZBED3-AS1 CFAP52 ATG16L1 RN7SL615P
CFL2 WDR73 AC017083.1 WDR25 KCNH4 RTN4RL1 ENSG00000237174 DLGAP1-AS6 NOG NCKAP5 SEPHS2 TMBIM6 ENSG00000231770 TMEM210 RALY AC103740.2 CFLAR MIR4515 TOP1 RNU2-34P HJV KCNH3 LRRC46 RN7SL41P ENSG00000280571
CYS1 AC098614.1 NDUFB4P6 ENSG00000277599 AC020905.1 FAAP24 ENSG00000224032 AC241644.1 SLC36A1 AC124861.1 FST KIF5B C5 ENSG00000169084 DCAF11 ENSG00000253320 UNK AC114956.3 hsa-mir-423 ENSG00000227014 NORAD AGK HSPE1 UQCC3 TATDN1
EFNA4-EFNA3 TPST2 DEDD PIWIL4 PTPRG RPS27P30 C2orf68 TEN1-CDK3 DAPK2 GALNT5 ESR2 QSER1 GOLGA4 PAPOLA SCAF1 ZNF165 NOP14 PRAG1 TRUB2 CTCF PSMA5 ZC3H8 TIMM22 ADGRV1 AL162258.2
RMP24 RETREG3 ENSG00000230198 PLAA IFNB1 DPP7 RFX5-AS1 ENSG00000231207 ZNF484 YPEL1 SSR4P1 ADORA2A PFN2 KCTD1 SLC22A2 ENSG00000281010 MIR4513 ENSG00000182057 VWA8 AL513211.1 RNU6-875P MPG POLRMT PTPN1 SESN3
SLC15A2 PARP9 PGBD2 ATP6V0A2 FABP6 YAE1 ENSG00000274798 IGLV9-49 RRAGC AC139530.3 ATP6AP1 RNF20 ATP6V0E2-AS1 DOC2A ENSG00000259953 NKIRAS1 AKTIP CAT RCC2 FAM111A-DT RNU6-951P ZNF674 RBMXL1 CILK1 POMP
TRAPPC4 AC015795.1 AC016257.1 SLC44A2 MIR4252 FRG1JP NUDT6 ABCC2 FAM174B RN7SL76P HMCN1 ZNF12 MAIP1 SMIM10 TMEM260 AC242426.2 ENSG00000260249 ENSG00000267360 POLR3F VKORC1 CLK2 ENSG00000228288 MAP7 EN1 MIR3136
AC129492.2 CTBP1 MYC RIIAD1 H4C13 RPA2 NFXL1 RHPN2 GXYLT2 AL355300.1 PTRHD1 PRMT5-DT UBXN2A C5orf52 AC087289.5 AC004832.4 SNHG4 UBA52 SPECC1-DT TMEM212 SCN3B SDHAP3 CXCL3 ENSG00000228274 AC011466.1
MILIP EFCAB6-DT SLC41A1 C3orf62 ENSG00000265008 DNAAF1 RNU6-9 RAD54B ENSG00000214439 SNAP25 CLN8 PIGH ERAP2 ENSG00000223595 PHLDA3 TRAC MIR365A ENSG00000237892 TCAIM AC004875.1 BASP1 USP48 ENSG00000229492 AMIGO2 NHEJ1
PRKAG2 NECAP1 ALCAM NFATC2IP AATF FBN3 SNORD71 GOLGA8M GTSE1-DT HPSE ENSG00000197536 RTKN SLX9 GAS2 EML2-AS1 AP000640.1 ESF1 USP3 CC2D1B ARNT2-DT ENSG00000272916 VCPIP1 LOC124901619 AC008734.2 ENSG00000250362
H3P33 AP001107.3 FAM47E RUFY3 NFE2L2 RICTOR C9orf85 AC092567.1 ACADM SMAD7 AC009403.2 TMEM95 ZNF775 HMBS CXCL8 AP5M1 ENSG00000163602 RNU6-107P PIK3CA PAEP TRAV40 U47924.2 ENSG00000271918 OSBP2 MAGOH
MTCO3P12 VASP MYO1G HDAC4-AS1 ENSG00000248121 ARIH2 NKTR SQLE H3C4 AC079801.1 E2F3 RNY1P16 AC243967.3 NTN4 ENOSF1 GID4 RNFT1 ENSG00000260669 ADD2 REEP5 ZNF584 ENSG00000205464 AIPL1 ENSG00000176752 RAD51-AS1
ENSG00000238287 RNVU1-22 TUBB EID1 RNU6-1105P IFT88 SNORD2 SH2B3 ZNF687 MFGE8 C19orf53 ENSG00000225746 COPA METAP2 CSGALNACT2 IFNGR2 MED14 ANP32AP1 TADA2A LOC105372430 RC3H1-DT UHMK1 ENSG00000279840 SULT2B1 AC004803.1
CRB1 EXOC1 INPP5B LINC02083 VAMP8 ENSG00000213025 FTX SH3BGRL3 XTBD1 PPP4R3B-DT LOC124900382 GGNBP2 ENSG00000275948 PPP2R5C MB21D2 SNAP25-AS1 LOC124900372 PLEK ENSG00000243280 FRMD6 AL449266.1 GMNN ENSG00000233937 CRLF3 NCBP2
ST20 STX8 RPL26L1-AS1 ANXA1 MTF2 LOC101927143 ENSG00000279993 ENSG00000276528 CFAP276 C11orf65 RNVU1-15 PMEPA1 CHI3L2 DNAJA3 NUBP2 PIDD1 ARHGAP18 TDRKH ARHGAP17 AGA CCDC90B FH LOC124901990 SOCS3-DT ENSG00000255207
ENSG00000232298 ENSG00000226652 RN7SL473P GFER STN1 AL355001.2 MORN5 ZNF473 EZH1 ENSG00000253695 AC022916.1 TIGD7 ENSG00000234460 FCF1 KAT7 NHLH2 BTK CALD1 TAF12 MICOS13 DNAH14 CRADD B3GNT4 LINC01275 PCDHGB7
ATPAF2 SAFB2 HDAC5 SLC25A25 NFATC3 APOL6 ENSG00000271495 PPCDC ACRBP MRM1 ENSG00000233058 SLFN12 PPRC1 IQANK1 LACC1 ZNF572 CA13 PIP4P1 LNCATV AL136164.4 ENSG00000269476 LINC02909 CDK2 ENSG00000249673 HCG9
NDUFAF3 RALGPS1 DEMA1 PPM1A ENSG00000260148 CENPBD1P KBTBD4 LOC124904917 SLC2A6 FUBP3 FZD6 AC245014.1 AL158835.2 MT-RNR1 LOC124902769 MS4A3 ZSCAN32 PSMB4 AC005288.1 CHRNB1 RAD21-AS1 SNF8 INPP5E CYLD WDR31
ZNF624 USH2A MAP3K10 MIRLET7D CCDC34 TRIM22 ENSG00000197182 TCTN2 ENSG00000249112 ENSG00000271616 TPM3 ENSG00000203706 PACRG-AS1 AL031775.2 TMEM238L C1QBP RNU6ATAC11P TECR RPS7P1 DOCK7 TOE1 GIN1 SLC4A8 RBM47 SSB
USP2 EXOSC10 RNVU1-21 AC008403.3 JAK2 RPS27L RWDD1 PRPF19 SLC34A2 LINC02015 DGCR2 HIF1A-AS3 AC068790.3 RNA5SP493 NAMPT ERI2 BRD9 AC074032.1 MTMR9LP LMBR1 NIPSNAP3A ADIPOQ ENSG00000242911 QPCTL NPRL3
ENSG00000255568 POMK ATF7IP2 CNOT1 TRIM59-IFT80 TNIP1 MIR933 CCDC85C RN7SKP4 RAD1 RCC2-AS1 MIR5694 TNFAIP1 MYCBP AC007923.1 ENSG00000279584 DEAF1 ANKRD13A ANTXR1 NAF1 HELQ LINC00857 ENSG00000280893 ZNF608 ZCCHC12
PLCXD2 SAGE1 L3MBTL1 TMEM130 PSRC1 RNU5A-8P AC073321.1 ZNF503-AS2 BCAS2 EPB41L4B GASK1B-AS1 ENSG00000259319 PSMC3 ZNF440 ENSG00000261423 NECAB3 STEAP2 GRINA MGAT5B CCNYL2 ATM ENSG00000255539 GLI1 ENSG00000229858 AL355297.2
ENSG00000216775 MPHOSPH10 RAPGEF4 USP33 AC090753.1 PSMD13 ESCO1 MTLN KCNN2 AC104985.2 SS18L2 CLPP OLFM1 AC104777.1 CREBRF AFF3 IL5 ENSG00000249359 ENSG00000197943 NEIL1 TXLNG PARD6B EHF FIRRE P2RY12
H2AC4 ST6GALNAC6-1 ZNFX1 LINC03065 PI16 ENSG00000266364 WNT7A CHURC1 SIAE LYL1 ENSG00000178636 FREM2 KCNAB2 GEMIN8 ENSG00000233396 RAB18 HS3ST2 CCL15 AC011498.1 USO1 ITK PCOLCE2 ZNF511-PRAP1 DLC1 IGFBP6
ENSG00000253940 HSDL2 AC068831.6 MIR620 ENTR1 SPATS2L ENSG00000248587 AC053503.5 NCALD LGALS1 CDIP1 MIR3928 AL390856.1 C2CD5 ENSG00000272298 CMTM7 IL6ST-DT LMTK3 FCRLA RIGI DBNDD2 SNU13 MIF4GD ENSG00000167807 EIF3J-DT
B4GALT2 PPME1 EMG1-1 RASSF3 RNU2-17P BTBD8 PRKRIP1 SMAP1 IFFO1 LINC02772 FAM76A MIR6090 ENSG00000256155 GPR156 SLC25A4 FEZ2 FAM107B VPS37A ERCC3 AC100778.3 LINC01444 ZNF112 EVI5L TIA1 MIGA1
RAB33B ENSG00000239670 DDX11 ENSG00000280326 PALMD PYCR3 GPD2 ENSG00000254091 RETREG1 KCNG3 ZNF559 MIR6089 EXOSC1 LOC105375753 TRMT44 FAM168B USP36 C22orf46P MT-TF PNMT ENSG00000230300 CANX CDC5L ALDH3A1 SRSF2
LIMS1 LINC01756 ENSG00000233264 SH3BP5-AS1 ENTPD2 FYRD1 WDR90 STEAP3 PFDN5 MIR759 FAM241B ENSG00000257718 ZIC4 AC104211.3 RERE SULT6B1 SOD2P1 JOSD1 IFT54 UQCRBP2 C11orf68 RALGDS TRGV5P ENSG00000224933 KCNH1
LINC00513 ENSG00000282501 PLPP3 APOBEC3H ENSG00000229582 CHD1 ENSG00000231840 SEL1L SAPCD2 H2BC21 NPW DNAJC4 ENSG00000279665 ENSG00000280151 ETNK2 RPS20 LINC01547 RNF220 CAMK1 LINC01016 NNMT CELF6 SLC7A5 NKILA SPEN
GPR137 CDC37L1-DT CD68 SLC25A16 SEC62 CENPU RPL7P50 ADCY3 LAMP1 HECW1 PLCH2 SSTR5 IDH2 AMDHD2 GRPEL1 RNU6-92P MARCHF4 CLSPN ENSG00000279205 RPL14P4 TRPM8 ARHGAP42 MED24 RNU6-40P ZNF613
XIAP NPM1 CCDC71 ENSG00000281126 RNFT1-DT BBS7 POLR2F-AS1 UTP18 DFFA SHARPIN DYNC1I2 OOEP MIR4642 ORMDL2 ENSG00000259788 KLHDC9 FAT2 KRT76 AC008738.5 ENSG00000256632 NFE2L1 C3orf49 NANS RNVU1-7 SNX5
AC027088.2 ENSG00000227492 CES2 ARID5B TMEM183A DRD1 ADRA2B IGHD5-12 PSMB10 SMS BZW1 ZNF611 IGF2BP3 SCLY AFG3L1P LINC01778 NPRL2 OXA1L-DT FAHD1 OR4K17 CDCA4 CRCP LSM2 MYL6B-AS1 SLC22A15
KIF3A WDR59 OSBPL8 TSC1 BCL2L11 ENSG00000259709 ARHGEF37 CAPN10 ENSG00000231564 LOC646012 SLC27A5 PCDH10-DT AC027237.4 MMRN1 BTF3 AKAP1 ENSG00000277108 TOB2 CFP TLE1-DT ENSG00000196933 ENSG00000206120 AC008622.2 NPLOC4 WDR36
AP001180.2 CNTN2 ENSG00000237141 ENSG00000232480 AC010632.1 FRAS1 C11orf24 ERAL1 CDKN2C SETD9 RPL15P20 ACSL1 VAT1L CYP1B1 MEIOC ENSG00000236930 RPS15A PRRT1B CACNA1A AC006213.2 LGALS3 PMS2P4 HDDC2 ATP5MK PRDM4
SEC23IP LOC105371430 HAPLN1 AC006960.3 DOK7 TRAV13-1 ENSG00000226386 CTPS1 ZNF790-AS1 ARHGEF28 EGILA ARHGAP9 TMEM87A TRIM16L PNPLA8 HIF1AN ENSG00000254286 MIA ARID1B GALNT2 MRPL2 ENSG00000237606 TSTD3 SOCS2 ATP2B1-AS1
GIRGL WDR81 ENSG00000280161 GNB1-DT RHOT1 CAMTA1 DCUN1D2 LOC124900380 AC009812.1 GPATCH11 ENSG00000279689 AC027449.1 FAM229B RPS26 UFC1 SNORA6 AC005828.3 TNFRSF12A GINM1 TOMM70 ENSG00000280157 PIK3C3 CDKN3 ENSG00000283485 LATS2
METTL17 PALB2 RPS2P36 RB1-DT UVSSA KYAT1 ZNF175 LOC100419775 LNCOC1 ZNF559-ZNF177 ENSG00000124224 PI4KA BLTP3A IFNAR1 SMBD1P CISH ERBB4 NR3C1 PLEKHD1 ATG7 FLAD1 ZFX ENSG00000258457 PPP2R2C TBC1D8B
SEC14L2 C11orf21 HIVEP1 USP3-AS1 LOC105375556 ERI3 PMEL NFIA-AS2 ING5 GPR162 FAM81B COX5B ATXN7L3B RPS13P6 AC118553.1 DOLPP1 AL360012.1 SNORA2A ENSG00000280233 ENSG00000256176 PIGV ACADSB FAM177B ENSG00000213888 EID2B
PHKG2 CADM1 KMT5C DCXR NEK7 LINC01431 STEAP2-AS1 AC005332.4 ENSG00000224302 RPIA OSBPL5 AP000350.5 KIAA1549L HIC1 NUCB1 RGMA PFKP RBM14 CNOT12 CEP41 POLR2M WWC2 ENSG00000266950 ENSG00000256100 DDX60L
IGKC AF124730.1 MELK ENSG00000267396 ZNF223 DBNL ENSG00000230731 SHOC2 ENSG00000236352 H2BC17 NARS1 TRANK1 USP19 THAP5 ZNF784 ENSG00000253111 SMIM20 ERLN PAFAH1B2 PIGP TMEM91 WDR6 SRRM2 NLRP3 ENSG00000258253
FLCN ENSG00000267144 GYPC NEK4 LOC124904048 MYPOP GPR171 PNPT1 MIR4522 PREPL AC115618.1 RFXANK SNORD58B WEE2-AS1 RTKN2 EIF1 ENTPD3-AS1 RYR1 TRIB3 UBE2E1 POLE2 SNRNP70 SDCBP2-AS1 MED19 SNORA70J
OTOP2 APC2 HPS3 C3 SNRNP27 SPRYD7 SYPL1 FCAR DXO AC020978.5 DHCR7 EXD1 LATS1 MTCH1 ENSG00000212127 TNFAIP8 NDUFS5 ATP8B1-AS1 ENSG00000240489 CTIF GAPVD1 EMP2 RN7SL3 RAB2A CDK2AP2
TMPPE HPS4 LYPD6B LHFPL6 AC022509.4 CD101-AS1 DNAJC17 AC092143.2 AL357140.2 KIF15 CREBBP ENSG00000275198 DNM2 H4C11 AC006238.1 ENSG00000198211 DIPK2A NSUN2 INAVA AP003031.1 DENND11 DNAH7 MT-ND4 PSMC6 THOC5
SPA17 LOC100131496 LINC01962 RBM33-DT LRP2BP EIF2AK3-DT FGFBP3 AP003419.2 TPM4 ERAP1 ENSG00000235035 WDR55 KSR2 DLG1 RAB8A GMCL1 RPL9 FAM78B MTMR9 ZNF302 AC239868.3 STX2 UAP1L1 LBX2 RAD51AP2
TRIM62 AC092354.1 JAZF1 KRR1 RUSC1 METTL16 IL10RA MAB21L3 AL391069.3 LINC01825 BCHE UBXN7 ELAPOR2 MNT ENSG00000243479 TOR1AIP1 AC010319.5 ST8SIA6 MIS18A IL32 RCHY1 TEX30 XPOT HSPA5 AL136298.1
ANKRD39 ENSG00000253618 INSIG2 ENSG00000270223 LINC02356 MAF1 RNF113A ATG101 TFEC ENSG00000231294 MIIP PCK2 SLC19A2 ENSG00000248227 COQ9 PCDHB11 ZNF487 ST6GAL1 SHBG DRG2 TPRG1 LIX1 RPL5P24 SLC12A9-AS1 AL139383.1
DOCK6 AC002384.1 CAB39 RNU6-883P ARMC1 ENSG00000254854 THBS4 TSTD2 AP1G2 NECTIN2 NOP9 PUS7L COMMD3-BMI1 GOPC LOC101927702 CDC25C HEATR5B SREBF1 KCNMB4 RNF149 FEV ARSK TUBA1C FSTL4 CEBPA
ATP6V0E1 PTGFRN ZNF777 H2AC21 ALDOC S100PBP PACSIN3 SEC31A ENSG00000260729 OSER1-DT RN7SKP33 TRIM14 TBILA C19orf48P AGO2 ENSG00000235010 ZBTB44 ENSG00000277718 ENSG00000249226 FBXO6 GUSBP1 KRTDAP FAM222A CKS2 LL0XNC01-250H12.3
ADGRD1 SFI1 ENSG00000270604 PCNA KAT5 NFE4 ENSG00000234816 S100B MVD AC020922.4 LINC03235 WWC3 VPS37C BAG1 BAZ2B AC099542.1 NTAQ1 HEXA-AS1 KPTN SNX24 GFUS RADX LINC01619 CENPF AL139120.1
MIR4525 GSX1 EIF4B TRGV11 ZNF432 UTP6 ENSG00000257953 ATP6V0A4 TRIAP1 HSPA13 ENSG00000263020 AC126763.1 PPP6R3 SEZ6L WDR54 EPB41L1 RAB9A ADGRA3 CEACAM16-AS1 NDUFS3 USP15 HSPA2-AS1 AC108136.1 LOC124900192 TFF1
ZMAT3 NDUFAF6 ENSG00000273106 SLC60A2 TAF1A SINHCAF MANCR ENSG00000234663 IFI35 MIA2-AS1 TMEM117 LOC100505942 CHD7 LINC00607 CWF19L2 ENSG00000246334 IGLV3-32 UBA6-DT PMM1 CEP97 ADD1 ENSG00000236504 RN7SL2 MAN2B2 USP8
TATDN3 SULT4A1 DYSF NOS1 AC073314.1 RAPGEF5 BCAM ST3GAL2 ZC3H15 ASAP3 RNA5SP158 SERTAD2 MZB1 RNF125 SNORA78 CHADL PTCD2 ENSG00000255892 SPART-AS1 SLAMF8 RNF7 CCNP KCNS3 ENSG00000279029 PALM2
CYSTM1 ENSG00000223725 SERP1 GABBR2 ZNF354A VDAC1P13 HIGD2A SP100 DPM2 PPP5C PNMA1 LINC01317 GZMK MIR103B1 GPR158 HHATL DCN UBXN6 NIPA1 RPL19P4 AC116348.3 GAL3ST4 AP000462.1 NCDN ENSG00000257327
GRHPR RPL35AP17 MIR647 ABHD17B NR1H3 SAT1-DT CFAP57 CETN3 AC015912.3 PDE4B DDX60 SFMBT1 BARHL1 TSPYL5 DTWD2 SH2D3C SPART MDP1 ELN-AS1 ARHGAP5 RRM2B HLA-F-AS1 ENSG00000250600 ZNF776 ENSG00000228265
AL442128.2 DCAF1 GCLC-AS1 TMEM51-AS1 SHC4 ACVR1 ENSG00000270435 LOC100996361 TRPC6P5 ENSG00000280132 HLX RN7SKP11 DOCK1 ENSG00000241991 TMUB1 ENSG00000234001 SHCBP1 ENSG00000279021 ENSG00000269546 CD109 FDPS PROSER1 AC068385.1 LIPT2-AS1 RORC
MIR3612 AL365181.4 DBP DCTN6 CDC6 ANKRD17 GPC2 ITGB3BP DNAJC22 NAPRT NSL1 PRKCSH ENSG00000270982 ENSG00000257252 COQ7 PELATON COMMD9 UFSP2 FBLN1 ENSG00000279591 GTF2H2C MAML1 RTBDN AC012178.1 ATP5MJ
MEST ENSG00000255513 TUBB2B FEN1 ENSG00000278592 SBF2 SLC47A2 GFPT1 SOCS1 WDTC1 LINC02168 AL392046.1 KATNAL1 LINC02643 NOL9 AKR1B1 MRPS26 CCNB3 AKNA ZFC3H1 MAP4 ZNF271P DOT1L LIAT1 AC110491.1
EPHA2 TRMT5 AC025946.1 DCAF17 ERMAP CALCOCO2 MVB12A LIFR-AS1 ACAT1 MIATNB RBM17 RASSF8 SLC16A4 AC009686.1 PDP2 SDK1 APTR GEN1 HNRNPUL1 PLAC8 CWC22 C3orf80 ZDHHC19 ENSG00000254552 RNA5SP146
ZNF841 IMMT JMY ZNF217 PARP2 C1orf174 RGS14 DNAJC6 AL136309.4 LOC112268270 STOM TIMM13 B4GALNT1 ENSG00000251537 CCNO LINC00941 CTRB1 SRP72P2 TXNL4A ENSG00000248337 ENSG00000198948 C5orf24 LOC105372705 ALDH5A1 AKAP11
ZC2HC1A LINC02458 STK36 AP001596.1 ARFGAP2 AC004917.1 LARGE1 SPG11 SMARCC1 TRMU GATC PTP4A2 DCAF10 SEMA4C TRAV9-2 PCMTD2 CDKL2 NFKBID RALBP1 ATP6V1C1 ENSG00000236030 AC127496.2 GGPS1 EHD2 TRIM3
ENSG00000236307 RN7SL246P ARMC10 ARHGEF9 TBC1D10B PDLIM1 MECP2 MTMR14 ZDHHC23 MCL1 SLC25A22 RNU6-288P MCM5 BSCL2 POLR3A CDC14A RPRD1B RPL31P24 ENSG00000173366 ENSG00000203546 LOC121627959 CCDC140 MCM3AP-AS1 MIR375 UBQLN2
RGS6 IGFBP7 ZDHHC8 HEMK1 TMEM33 OTOR NDUFB2-AS1 C5orf63 ZNF263 IQUB AL137856.1 ENSG00000280403 MIR6782 CDKN2A SNORD93 AC008667.4 ZCCHC18 SAXO5 FAM47E-STBD1 ATG9A P3H4 CARHSP1-DT CCDC59 ENSG00000250496 CPEB1
THAP8 CSTF2 XRCC6 MOCS3 RBM45 ENSG00000267852 TBCK TMTC2 ENSG00000112541 GPRIN2 RWDD4 TOMM40 ICE2 TAX1BP1-AS1 BANF1 CAVIN2 TRMT2B WNT5A WASH3P ENSG00000249572 PARK7 CSNK1G1 NUP43 CC2D1A WBP2
AAR2 KIAA1958 ZNF407 XBP1 CSRP1 GFAP SLC30A1 NPTX1 MIR2113HG EDEM2 ENSG00000223751 CALM3 LOC107985792 TTC38 VDR PRSS22 GID8 TIMP2 FUBP1 CRYBB2P1 AC106892.1 LOC124901355 MIR378D2HG ITGA4 ELK1
EMC1-AS1 ENSG00000258754 LINC02371 SPAM1 LINC01925 TARDBP ADGRF3 DUX4L18 NFX1 PKD1L2 ENSG00000268133 S100A13 ENSG00000224565 EIF4EBP1 REEP6 MSRB2 PAK4 SEPSECS PREP-AS1 AKR1D1 BCO2 CYP4A44P ENSG00000244720 ERG KLHDC10
AC068580.1 TMEM131 AC115102.1 MIR4999 MCM4 PHOSPHO2 RN7SL471P NKAIN4 APBB3 DOK1 DNAJC24 COG4 HSPB2 ASNS KLHL9 NARF-AS2 PPP2R2A PSMD11 MYLK SEMA4A APPBP2 GPR149 FAXDC2 ZBTB35 GATA3
ZFAND2B BANK1 GPR6 AC093916.1 MIR5093 ENSG00000237389 ZNF594-DT FAM220A ATP2A1 LINC01506 MAP2 B3GALT6 ENSG00000269107 ENSG00000256825 MAPK9-DT TMEM230 EBPL KIF3C H1-10 KATNA1 ABCA7 EPYC PEG10 ATP8B1 HMBOX1
PIGG LNCMB1 AL121987.1 ENSG00000224896 ENSG00000226220 LCTL ENSG00000240429 LINC01134 ARSD ENSG00000264435 SPATA24 DIABLO C19orf81 AL135902.2 DNAJC2 ZNF225-AS1 AC123595.2 ENSG00000282381 CDC25B PGM2L1 AL161725.2 MATCAP1 COP1 RRAGA TBC1D24
CCDC146 E4F1 LINC01409 ENSG00000271538 HERPUD1 ZNF3 KAT2B SSU72 PRMT5 ELP6 RANGAP1 LACTB2 SLC52A2 NIFK-AS1 TM4SF4 CLU RGS10 FOXM1 ENSG00000273257 MAN2A1 AC013565.3 GEMIN2 AC124067.1 RAB7A PDK2
RNASEK-C17orf49 FOXN3-AS1 POLR1E ISCU NKAPD1 TEX48 BAG6 LOC124900562 MAP1B TRAK2 INO80B-WBP1 MDM4 GALNT12 CA12 AP003498.1 ENSG00000250900 LOC124900473 CRKL AL390208.1 AL138831.2 AKAP10 NUP58 HYAL2 FZD7 CHIT1
KCNE4 CENPP NDUFC1 DDR1 GPS1 DIP2C MRPS16 ACSF3 LINC00327 RBBP7 KCNIP2-AS1 HMGB2 ZNF623 ENSG00000224988 ENSG00000236751 LINC00847 RNF169 SLC9D1 AC026191.1 KLHDC7A KLHL20 LINC01970 NDUFA2 AL445309.1 CNP
RPL7P25 MAGEF1 MKNK2 COA4 FNDC11 SLC2A12 EN2-DT NAGLU ENSG00000139323 AL121790.1 IRF9 CLCN5 AC015726.2 SBNO2 SLC18A2-AS1 RMND5A HPS6 FBXO31 PCDHGA10 NRGN ENSG00000223508 IRX5 RNU6-1301P TRIM6 CLUL1
HARBI1 E2F6 FAM91A1 ATP2A2 CKS1B GPAA1 SRCIN1 MAP4K5 H1-3 MAMSTR FAM228B ZNF428 PPP2R2B UTP11 AL049780.2 PDGFC FOLR1 CYLD-AS1 TYW2 TMCC2 AC073263.1 ALG3 CSAG1 IDNK ENSG00000263212
LTBP2 GOLGA8A AGO3 ENSG00000251396 NUDT2 CLEC16A TMEM45A MSANTD2-AS1 RMC1 DNHD1 ENSG00000214900 APPL2 DKK1 ALG13 AC005899.5 BLVRB RNA5SP152 RINT1 AC068888.2 SPRYD3 ENSG00000258777 CCDC117 TRG-AS1 PROX1 NABP2
ZNF525 GRAMD1A ELOVL2-AS1 HDHD3 DNAJC9-AS1 CR1L HNRNPA1 ENSG00000223799 BBX ASB9 ECI2-DT BTBD6 RPS24P12 RAB14 LINC03048 CIAO2B AL080276.2 ENSG00000271200 ENSG00000228283 SAMTOR AKR7A2 GDF11 STK4 EFNA4 UBR3
FAM86C1P ENSG00000242444 CYP1A1 SCAP AC008676.1 HS3ST1 SDHAP2 MRPL46 CDK1 RNU2-19P DMTF1-AS1 ENSG00000226964 TOM1 PDHX ENSG00000279601 KLC4 SAE1 MIR222 TRGV1 RNF103-CHMP3 ENSG00000260285 RNF121 LOC105369306 IGLVV-66 PPA2
KRI1 AQP6 PSMB7 HSD3B7 TMEM14C NANOS3 POT1 RAD54L NOP56 LOC101929488 SHISA3 SRPX2 ZNF341 ENSG00000235189 AC002456.1 WFDC2 ENOX2 AP3M1 VPS13C ZNF367 PRRC2A LIFR MICB ENSG00000271938 SLCO3A1
EIF4A3 LINC02749 MAN1A1 ABLIM3 AL158847.1 AFF4-DT PAPOLG LINC00336 IMPDH2 TBC1D16 THOC7 ODAD1 AC100793.2 HACD1 RN7SKP34 AGPS PCGF5 SLC35C1 AC145207.2 LOC101927344 TRIM38 FBN1-DT NDUFB8 RNA5SP85 LOC107985532
FAM86GP ENSG00000255760 ZCCHC9 DAD1 SGPL1 BCL2L1 AC005618.1 ENSG00000253181 HMGB1P50 RGS5 NUCB2 TAF6L DOCK3 AC135388.1 CREB3L1 AAMP PIM3 KLHL3 MDH1 NCAPG2 WASHC5 PCF11 IL23A DIXDC1 MIDEAS
RELT CHCHD7 AC009127.1 BAG4 ZNF696 GTF2H3 STAU2-AS1 UVRAG ANKRD10 NAPSB MIR1245B HPX AL355482.1 ZBTB1 LINC01750 RN7SL121P AL512604.3 DVL2 PSEN2 GUCD1 H3C8 AC027088.1 ARPC4 DYNLT2B HP1BP3
MROH8 ENSG00000226239 PUM2 FRA10AC1 ETV4 PPARA CD28 PPP1R16B OTUD3 SOCS7 PPP1R12B PCDHB10 CENPV CCDC25 IMMP1L TSC22D1-AS1 BCYRN1 DIS3L-AS1 RN7SL181P CXCR3 MIR574 CCAR1 USP44 XRN2 AC084211.1
UBR4 CEP57L1 OSGEPL1-AS1 ULBP1 ASXL2 CLTB NTSR2 HECW2-AS1 AMACR IPO13 RPS26P59 HOOK2 ENSG00000250644 SHANK2 CCAR2 ENSG00000180019 TLE3 COQ5 NCOA1 ITPRID1 LRRTM4 C10orf88B BLMH ENSG00000264630 AC145124.1
FAT1P1 TCEAL1 DNMBP DLX4 SEPTIN10 SLC35G1 TENM4-AS1 ENSG00000215154 ZNF579 ENSG00000266955 SNHG16 RAP1GDS1 MIR4729 DENND5B-AS1 POP4 MCMBP LBR SCN1A MRAS LARGE2 SNX32 ANK1 GRIN2A SARAF USP35
MRTFB RCVRN SNX29 ZNF709 LYSMD3 HLF PRR4 ICE1 GGT7 RPL36A-HNRNPH2 MTURN AC009570.1 ANTXR2 DPH5 ENSG00000230091 JAG1 GLG1 NPHS1 LOC730098 ENSG00000259984 CDC34 PDLIM2 LRRC23 MKLN1-AS RNF215
ABTB1 ENSG00000280177 NAT14 MIR6888 FCHO2 SCUBE2 LINC02961 SMNDC1 ATG14 ICAM4 ARC ENSG00000258311 TBCD GALNT1 ENSG00000214433 ENSG00000257052 AC009495.3 EFHD1 AFG1L PSME3IP1 AGR2 AC106791.2 BCL7C MT-TE ENSG00000229947
GTF2E2 RUFY4 USP32 OTUD5 AQR POLG2 TRIM56 FPR1 GCHFR HOXC10 PDRG1 ADAM9 PABIR2 CGAS STAG2 FGF12 TRIM13 SART1 ZNF507 USP14 ENSG00000226900 UBE2L6 PTPN7 SPATA13 IFI44L
ENSG00000239332 PCED1A SAP18P1 HMG20A TRAPPC2B CDC40 ERVV-2 MROCKI AC121761.2 SEPTIN7P9 PKD1L1 LINC02739 VCAM1 ENSG00000234350 LOC105375623 LOC124902860 KLHL28 UPF3A C21orf91 POU6F2 PLEKHA7 FZR1 MIR7155 HELB PHF6
APOBEC3C OR2AT4 MORN1 ZNF443 HYCC2 RN7SL575P ACVR1C TMEM64 LMAN2 DPH6 CHD6 TET3 DUS2 MMP24OS CHURC1-FNTB MIR4449 ENSG00000261202 QARS1 CHML TFIP11 ACHE CCDC92B ENSG00000236065 MYCNUT CDKN1B
HAND2-AS1 MIR4692 IGFBP3 AC026803.1 AL353732.1 ENSG00000226756 AC068389.2 AC004825.2 AL008718.2 MAP3K12 ALPL ENSG00000269139 SERPINB8 MALRD1 ENSG00000232098 BLTP1 HMGB3P22 LOC105371240 ENSG00000279748 AC074183.1 TMEM167A ENSG00000273860 AC008438.2 CCN1 C1GALT1C1L
AC048383.1 LRATD2 ZFHX3 CCDC171 PGAP1 USP54 TRIM11 LRRC8C MIR106AHG PSMD1 GATAD2B ENSG00000253669 PPAN-P2RY11 KCTD10 FGF11 DENND4A SZT2 CEP63 PPM1J PEX16 TRIM41 TMEM116 AGAP2 MIR4679-1 CCP110
ENSG00000267174 MIR23A MEIOB LINC02093 PPP3CB LSM6 DSTYK DMTF1 MIOS SMU1 AL596094.1 NME7 ENSG00000242770 SMIM30 SYMPK MRPL33 CDH23-AS1 KANK1 CEP57 CCDC170 ENSG00000236318 DYNC2I1 LTAP1 ANKAR ST13
ENSG00000267002 TMCO6 ZNF668 ENSG00000275784 MARCHF2 NHSL1 MS4A14 POFUT3 PIM2 HOTAIRM1 ENSG00000261002 CNNM3 THAP9-AS1 SNORA14B PPP1R9B PBX2 AL356017.1 PSMA1 NTAN1 NAGA HIF3A ZCCHC14 H4C6 HOXA6 AC011891.2
SRRM1 AC112219.2 AC005972.3 METTL23 CEMP1 ANAPC4 GCSH LINC00355 HOXB2 HARS1 MOB1A SNRNP200 AC115618.2 L3MBTL3 TLX3 RNY1 TNRC18 GNG5 TLCD4 ERCC5 ARF3 TCHHL1 ENSG00000256627 ENSG00000243974 MIR548A1
MAPK1 CATIP GLTC1 LINC00964 AIMP1 PPIAP86 CXXC4-AS1 SKOR1-AS1 LARP4B SYNJ2BP-COX16 TMEM272 UTP14A CCDC122 ENSG00000130703 ALG14 ENSG00000255439 SGK1 GALNTL5 HM13 GRB2 AP5B1 CYP11A1 INSR ENSG00000256664 SLC71A1
EFHD2 PRR15 PSMA4 CMC1 PRPF40B PLEKHG3 RAB1A AC008738.1 PMAIP1 PVT1 MFSD11 CIRSR ENSG00000254271 ENSG00000278215 PFN4 ENSG00000226314 ENSG00000201583 POLR3E PRKACB RPL41 YIPF1 TLCD3B MIR4521 CREB5 CCDC162P
ENSG00000255533 ANKRD53 WDR5B-DT PIAS4 TMEM87B AGGF1P7 RNASEH2C FAM13B Z93241.1 ENSG00000257624 MLLT10 PLEKHM1 FKBP8 BCAR3 RITA1 TNRC6C NGEF SQOR ENSG00000260526 TEAD1 TGFBR1 AC128687.2 IL19 PCNX1 SLC7A5P1
SNHG31 ZNF750 ORC2 AL121929.1 AC022509.3 PER1 ENSG00000236677 CTNND2 FBF1 OGDHL ARHGEF10 SPTSSA USP6NL-AS1 ARHGAP31-AS1 MIR203A ELMOD3 SKP2 PARAIL PYM1 FAM227B ZNF782 NR2C2AP RPS6KB2 RRM1 TAX1BP3
SLC30A6 ZNF653 LOC101929408 LHFPL5 MAP4K4 ADAM11 PGR RPS13 CCL17 MUC20 UQCR10 LENG1 RASA1 IL6-AS1 SMARCE1 CLP1 SPATC1L AC072039.2 ENSG00000283563 PGAP4 ENSG00000228043 H2AC20 ELK4 ACP2 PITPNM1
GOLGA7B ERGIC2 DNAJC10 ATF6B SLC25A12 DGUOK AC127522.1 PDXDC1 EZH2 SPICE1 ANKRD16 AMBRA1 DPH5-DT CA8 ACD LOC105375635 UBE2V2 RPS29P20 AL359711.2 PRECSIT KLF5 ENSG00000243766 CDS1 PAQR8 SNORD1C
AC114730.1 IPMK ENSG00000206145 TTC1 DUT-AS1 SCAMP2 MIR1238 KCTD5 CST6 CDK19 NDUFA6-DT PITX1-AS1 ENSG00000267582 ZNF160 ABCA1 MGAM2 ENSG00000271596 ITGB1 MTG2 IFT43 USF3 C6orf47 ENSG00000258633 AC108002.1 TCF7L2
ZNF605 TMX4 ENSG00000279884 RBM10 ITGB1BP1 SKIC2 TMEM156 ZNF672 ENSG00000233730 AC134682.1 TCEAL8 AC105219.2 ENO3 CAV2 PHB2 MID2 LINC01332 PLAU LINC01960 LOC389602 SCG5 RNPEP CLDN12 SLFN5 NDUFS4
CELSR3 RELA PLAGL1 AL358933.1 CRYBG3 NIBAN1 AC093503.1 C1orf35 ENSG00000215838 LPCAT4 ENSG00000224467 UPP1 EZR EPS8L1 MACC1 RIBC2 PSMC3IP ARB2A NFYB ZKSCAN7 ENSG00000242507 ENSG00000253445 MT-TC EIF3K TAF8
ROCK1 AC096745.2 ENSG00000258971 TOMM6 YPEL5 C1orf21 LRP11 KRABD5 MUTYH KRTAP5-AS1 AC007601.2 AC091965.1 ENSG00000175170 AC004594.1 DDX19B AL020996.1 GPR19 POLR2L GLCCI1 PCGF3-AS1 SPAG7 C19orf44 CDK12 FGF18 MSI2
RPS2 ZNF615 YWHAZ GNAO1 KDF1 CGN SPAG16 DUSP2 HIPK3 ENSG00000279093 UACA CRYZL1 ABCA3 AF129075.2 ZNF589 MPDZ PSAP SEPTIN1 AHR AC005757.1 COLQ AC025437.5 SEC23B CAP2 TCEAL4
ENSG00000281162 MACROD1 SLC4A1AP TMEM68 E2F2 NF1 C4BPB ZMYND10 LOC100128079 ENSG00000234279 PCYT1A NR2E3 WTAP ZNF222 ENSG00000230385 CBX8 SNHG33 MIR3646 ENSG00000260976 RAB30-DT LRIG1 BCAT2 SGMS1 C17orf58 TYRP1
NFKBIL1 TRABD2B HADHA MIR142HG ATP6V1G2 UQCRC2 ANXA2R RNF217 GNG2 TTC39A-AS1 ZNF805 PUS10 MND1 H4C5 AC079610.1 ING1 NUPR1 RNVU1-19 DCAF7 ABTB3 ATP11C NUSAP1 TENM3 MRPL20-AS1 ENSG00000266304
PRR14L ARHGAP45 PPP1R13B TDRD10 ENSG00000258077 CYB561D2 GLOD5 GRIFIN HERPUD2 RNU12 WDR53 POFUT4 LIN52 CIB4 CD79B FAM3C LOC105373888 MARVELD2 LITATS1 C14orf39 LINC02614 ENTREP1 MIR4439 ANKRD1 SMAD1
TEX55 ZNF44 HECTD3 ENSG00000255254 AKR1A1 SOCS5 PDCD2 ENSG00000234678 ZNF500 SNORD55 DNAH8 AL445685.1 TMSB15B TSTD1 GSPT1 LEPR DHX36 NOP16 MUC1 RNA5SP18 LINC00705 ENSG00000283265 ZNF19 MTO1 CELF3
DCLK3 IMP4 ID2-AS1 MXI1 MANBAL MAGI2-AS3 KIAA1143 TMPRSS11E AKAP17A DCAF6 CLASRP HNRNPU C9orf78 AC010761.6 PPIP5K2 ENSG00000204060 LOC105375924 CSNK1D NOL4L NUDT8 IPO8 UQCC6 LINC02593 AGO4 ZBTB45
LINC03014 ENSG00000255471 DROSHA DCAF4 MGST1 GTPBP4 AP001107.5 ATP5IF1 ITIH4 ACTL6B PIGX KDM4B RING1 AL157904.1 DNASE2 APOO MAP4K3 HID1 CACUL1 HTATIP2 ENSG00000231799 PROSER3 MED31 ENSG00000261832 SNTB1
NBPF25P CMTM3 INHBA SNORD36B ENG AC097372.1 ENSG00000251445 ENSG00000283623 LINC01923 LRP5L PRSS51 PGLYRP2 ZNF547 SARS1 MFAP3 HNRNPH1 CRLS1 OAZ2 PIM1 ILDR1 AC107241.1 PTMS MIR6083 AC010327.5 TRIM33
MTRF1 SYNPR PITPNC1 DAP-DT SEL1L3 DLD IKZF3 PEX14 GDNF PIGL RN7SL521P BRPF1 SLC6A6 ZNF710 ENSG00000268364 ENSG00000261071 TFB1M RNU6-1291P NADK TRIM5 AC231533.1 UXT-AS1 AC008440.3 CUL3 CBLN2
TUBB4BP5 AL109811.4 CREB3L2-AS1 ENSG00000241913 ERCC4 RPS15 VTRNA1-1 ADORA1 ZNF383 MT-TY KLC1 C5orf15 DUSP3 ITPRIPL2 PSMB1 ENSG00000275674 DCT RAB22A BDH1 TTL ENSG00000246889 ANKRA2 AL137009.1 OTULIN-DT EIF4G2
EEF1A1 TRGV9 ENSG00000252787 FAIM TRNAU1AP APBB2 AC092279.1 PAAF1 AC018690.1 HSD17B4 AC092720.1 RBMS3-AS3 WIF1 SDHAP4 PSME2P3 ZFP90 IWS1 SLC4A8-AS1 YJU2B AC099541.1 SLC41A2 PARP10 VCF2 SEPTIN5 HMGA2
LIPH TLL2 AC008443.3 ENO1-AS1 MEF2A ENSG00000267676 SBDS PPP2CB TRPC1 HMGXB3 SRPRA TIGD5 ENSG00000279227 CHIC2 PSENEN TEN1 SNORA13 MCM2 ACE2-DT PJA2 KANSL1 DSE RIT1 SIVA1 PEX11B
MIR5087 VIRMA LIPE NDUFS1 NSMCE1-DT MYH10 SLC25A5 XK SRI TRBV8-1 MIR3160-2 AC145285.2 SPARC KLHDC4 SPCS2 TJP3 CATSPERE SPAG1 ENSG00000205794 RPL7L1P9 AC027801.3 DCSTAMP THOC6 OIP5-AS1 AC082651.4
TUBGCP6 DIMT1P1 ADI1 ENSG00000236255 RBM34 ARPC1A S100A7A OSBPL1A KEL ENSG00000203321 MMUT NEURL2 EEF1A1P4 DLX2-DT CENPX AHRR AL360268.1 ENSG00000236420 AC118658.1 UNC93B1 SELENOF ENSG00000236146 NMUR1 SMIM2-AS1 HSPA1B
NDUFS7 KCTD21 BIRC3 ZNF136 MAP3K20 MIR100HG ENSG00000226968 AC106799.1 ENSG00000254638 AC073842.2 RNU5B-4P ETV5 USE1 MRPS22 ENSG00000244513 VSIG10L UNC50 OR5H4P LINC00639 ZNF620 ENSG00000280363 KCTD16 HMX1 KRAS SEC16A
HDX ERH ENSG00000260778 PARG AC009365.4 ATF4 QRICH1 GJC3 EPGN LOXL3 RNF115 ANAPC1 SATB2-AS1 FOXP4 MMP14 AC010654.1 FLOT1 BCL9L PHF13 RCC1L LOC102723324 PLEKHN1 EVA1B FGFR2 MIR4519
CHAF1B SSBP3 NDC1 LCORL MRPL45 EME1 IL12RB1 HNRNPA0 MTRR RAD21 DHDDS CCBE1 ORC1 PTS ENSG00000258870 SNAI2 CIMIP6 MSH5 NSMCE3 ENSG00000272647 ATG2A ADCY9 TF POU2F2 OR4G3P
